Human papillomavirus type 101 E2 protein
Homo sapiens, Enrichr library Virus-Host PPI P-HIPSTer 2020

Set type: human proteins that interact, or are predicted to interact, with a virus or viral protein
Resource: http://phipster.org/

Genes (54):
BAG3 DIAPH1 BRCA1 B2M ITGA4 RPL23 HNRNPA3 SRC TRIM28 STAT1 EVL EZR YWHAE UBD VARS1 YWHAG GABARAP YWHAB FN1 PTBP1 HNRNPA0 APP YLPM1 STAT3 RPS20
YWHAQ PABPC1 GSK3B EEF1D YWHAH HSP90AA1 ATM FASLG YWHAZ WASF1 NONO LRRK2 GRB2 SFN CSNK2A1 VCAM1 ELAVL1 HNRNPR CD8A CDK2 SFPQ BRDT CTNNB1 PFAS SRSF3
NUCLEOLIN SRPK2 PDE4D HNRNPA2B1
